UGT2A3 (Homo sapiens): relations recorded in curated interaction databases

UGT2A3 interacts with HBA1 (IntAct/BioGRID) [PMID 28514442]; HBA2 (IntAct/BioGRID) [PMID 28514442]; HNF1A (BIND) [PMID 14988562]; HNF4A (BIND) [PMID 14988562]; NEK4 (IntAct/BioGRID) [PMID 25798074]; ONECUT1 (BIND) [PMID 14988562]; UGT2A1 (BioGRID) [PMID 28514442, 33961781]; UGT2A2 (IntAct/BioGRID) [PMID 28514442, 33961781]; UGT2B15 (IntAct/BioGRID) [PMID 28514442, 33961781]; ZRANB1 (BioGRID) [PMID 35944360].